Organism: Homo sapiens
Source: Harmonizome dataset GO Biological Process Annotations 2015
Set type: biological process

Genes (41):
- AGL (amylo-alpha-1,6-glucosidase and 4-alpha-glucanotransferase)
- AKT1 (AKT serine/threonine kinase 1)
- AKT2 (AKT serine/threonine kinase 2)
- ALG1 (ALG1 chitobiosyldiphosphodolichol beta-mannosyltransferase)
- B3GNT1
- B3GNT2 (UDP-GlcNAc:betaGal beta-1,3-N-acetylglucosaminyltransferase 2)
- B3GNT3 (UDP-GlcNAc:betaGal beta-1,3-N-acetylglucosaminyltransferase 3)
- B3GNT4 (UDP-GlcNAc:betaGal beta-1,3-N-acetylglucosaminyltransferase 4)
- B3GNT8 (UDP-GlcNAc:betaGal beta-1,3-N-acetylglucosaminyltransferase 8)
- CSGALNACT1 (chondroitin sulfate N-acetylgalactosaminyltransferase 1)
- CSGALNACT2 (chondroitin sulfate N-acetylgalactosaminyltransferase 2)
- DPAGT1 (dolichyl-phosphate N-acetylglucosaminephosphotransferase 1)
- EXT1 (exostosin glycosyltransferase 1)
- EXT2 (exostosin glycosyltransferase 2)
- GBE1 (1,4-alpha-glucan branching enzyme 1)
- GCK (glucokinase)
- GYG1 (glycogenin 1)
- GYG2 (glycogenin 2)
- GYS1 (glycogen synthase 1)
- GYS2 (glycogen synthase 2)
- HAS1 (hyaluronan synthase 1)
- HAS2 (hyaluronan synthase 2)
- HAS3 (hyaluronan synthase 3)
- NANS (N-acetylneuraminate synthase)
- NDST1 (N-deacetylase and N-sulfotransferase 1)
- NHLRC1 (NHL repeat containing E3 ubiquitin protein ligase 1)
- NR1D1 (nuclear receptor subfamily 1 group D member 1)
- PER2 (period circadian regulator 2)
- PGM1 (phosphoglucomutase 1)
- PGM2 (phosphoglucomutase 2)
- PGM2L1 (phosphoglucomutase 2 like 1)
- PGM5 (phosphoglucomutase 5)
- PHKG1 (phosphorylase kinase catalytic subunit gamma 1)
- PHKG2 (phosphorylase kinase catalytic subunit gamma 2)
- PPP1R3C (protein phosphatase 1 regulatory subunit 3C)
- PRKAG3 (protein kinase AMP-activated non-catalytic subunit gamma 3)
- RPS27A (ribosomal protein S27a)
- UBA52 (ubiquitin A-52 residue ribosomal protein fusion product 1)
- UBB (ubiquitin B)
- UBC (ubiquitin C)
- UGP2 (UDP-glucose pyrophosphorylase 2)

Gene list: polysaccharide biosynthetic process
The chemical reactions and pathways resulting in the formation of a polysaccharide, a polymer of many (typically more than 10) monosaccharide residues linked glycosidically. (Gene Ontology, GO_0000271)
Link: http://amigo.geneontology.org/amigo/term/GO:0000271
